Organism: Gallus gallus
Source: Gene Ontology annotations
Aspect: biological process
Evidence codes: IBA biological aspect of ancestor; IEA electronic annotation

Genes annotated directly (3):
- CCN3 (cellular communication network factor 3): involved in, IEA
- TNS1 (tensin 1): involved in, IBA
- A0A8V0ZA37: involved in, IBA

GO term: fibroblast migration
Cell migration that is accomplished by extension and retraction of a fibroblast pseudopodium. A fibroblast is a connective tissue cell which secretes an extracellular matrix rich in collagen and other macromolecules.
Identifier: GO:0010761
Synonyms: fibroblast cell migration
Parent terms: is a ameboidal-type cell migration
